# RBSN (rabenosyn, RAB effector)

Organism: Homo sapiens
Source: ChEA3, ARCHS4 co-expression library
Content: the 300 genes whose expression follows the factor's most closely across public RNA-seq samples

Co-expressed genes (300):
NUDT3, GRIP1, TTC3, ZNF793, ZNF713, FAM221A, TSLIG3C, ANK2, ZBTB8B, ZNF8, MAP2, ZNF445, IRGQ, SLC35E3, CLASP2, PHACTR4, KCND3, ATCAY, KIF1B, AMER2, VHLL, OPHN1, MYT1L, ST8SIA1, CA5A,
ZNF556, INTU, XKR4, MCF2L2, WDR1, AP4S1, ZNF519, ZBTB8A, ABI2, KCNB1, ZNF554, ZNF382, CDKL5, SYT11, MAGI2, RNFT2, HECW1, OAZ1, SPAG9, NCAM1, SLC25A16, DISP2, GTF2IRD2, TRIM73, ARHGEF9,
ZNF891, RUFY3, TMEM266, RILPL1, NPFFR1, HERC2P8, PFN1, ORC4, HERC2P5, SEPTIN3, PPP2R2B, ASPA, RPAP2, AGO3, TUBA1A, ACBD7, FRRS1L, TRIM2, TMOD2, GPR137C, RASAL2, BTF3, ADCY2, TLCD2, SPIRE2,
CEP89, FAM228B, APC, SLC9A4, PCDHA4, PEX26, GNRHR2, CTNND2, PKD1L2, SCN3B, DPYSL5, PNMA2, FEZ1, ADGRD2, NOVA1, HCAR1, MAP1B, NMNAT1, PDE4C, MPV17L, TMEM212, DRAXIN, ZNF587, ADAMTSL3, TAGLN2,
FUT9, CTNNA2, ZNF674, TRMT9B, ARHGAP21, KIF5C, DCLK2, MAPK10, ARNT2, GABPB2, NOS1, SZRD1, ZNF506, UCK2, RPS6KA5, KIR3DX1, TRIM72, RUFY2, TMEM192, CATSPER2, ZNF431, SFXN5, TUBB2B, WTIP, TCF23,
CAPZB, ZNF850, NRXN3, RGMA, ZNF527, CROCCP3, RPL29, KCNV1, TYRO3, AKAP6, MAPT, BCAS4, C2CD3, ZNF37BP, FBXL20, ZNF483, SLC4A8, PPP5D1P, SERF2, CNKSR3, CCDC122, LRRC57, ARPC1B, ZNF70, ZNF471,
CELF5, KIAA1328, SCD5, CSRNP3, HINFP, ACSL6, UNC80, FAM227A, ZNF774, FZD3, ZNF383, ABAT, ADGRB3, RIMKLA, ICA1L, ANXA11, ZBTB25, FGF13, NGRN, KIDINS220, NTRK3, ZNF785, ZNF264, PTPRD, OPA3,
GNAL, POU3F3, ZNF26, CEACAM22P, ELAVL3, ARL10, FXYD6, DAND5, TCEANC2, CDK5R1, CPT1C, LINC02210, ZNF529, GEMIN6, ZYG11B, RDH13, FRK, GFOD2, ISY1-RAB43, SVOP, ZNF320, PCBP1, ASB3, GABRG3, NEXMIF,
MIPOL1, EFCAB3, PPP6R1, KPNA5, TBC1D32, CFAP69, PCDHGA6, C5AR2, FSIP2, RPP14, ZDHHC15, ZNF419, SRGAP3, MORN3, REEP2, WDR17, HSPA4L, FAXC, ZNF791, CCDC144CP, PSPN, CYP46A1, DLG2, ZNF665, GPM6B,
ZNF562, CATSPERG, SPATA6L, ABCA9, PAAF1, RPS6KL1, EIF5A, SCHIP1, ARPIN, LRIG2, RHBG, ZNF532, FOXG1, METTL21A, PGBD4, PDLIM1, NOL9, NUGGC, FOXK1, HTN1, TUB, MSN, SCRG1, KALRN, LRCH3,
WDPCP, DACT3, METTL2B, NMNAT2, SPINK9, SCAI, GRIA1, OLA1P3, PAK3, CAPN1, CLN5, EFCAB12, MRPS17P1, RER1, ZBTB37, RIMS2, STOX2, B3GAT1, TNRC6B, STMN4, FOXL2NB, KIAA0408, PEAK1, ASTN1, PNMA8A,
ZNF843, ABCC9, VPS53, NUCB1, S100A11, MGAT4C, ASTN2, VASP, TMEM105, TALDO1, ZKSCAN3, PRR19, ARPC4, ZNF844, PLA2G4C, FAT3, ZNF711, DOCK7, RPL28, ZFP14, ZNF716, IZUMO2, CYBA, CSPG4P12, CCNB3P1
